# nucleophile

Organism: Homo sapiens
Source: Harmonizome dataset GeneRIF Biological Term Annotations
Set type: biological term
Association: gene-biological term associations from literature-supported statements describing functions of genes
Measurement: association by literature curation

Genes (8):
- ASAH2 (N-acylsphingosine amidohydrolase 2)
- ASRGL1 (asparaginase and isoaspartyl peptidase 1)
- BAAT (bile acid-CoA:amino acid N-acyltransferase)
- C3 (complement C3)
- G6PC1 (glucose-6-phosphatase catalytic subunit 1)
- GBA3 (glucosylceramidase beta 3 (gene/pseudogene))
- PNP (purine nucleoside phosphorylase)
- TGM2 (transglutaminase 2)
